Organism: Homo sapiens
Source: TISSUES (Jensen lab), knowledge channel; confidence from 1 to 5
Aspect: BrendaTissueOBO

Genes annotated directly: confidence 4, UniProtKB-RC (927):
ANK3, AP3B2, TCEAL2, DTX3, MED22, DPF1, POLD2, DAD1, GRIN2B, DAO, ANGPT2, WSCD2, TRIM67, ALPL, MUS81, MCF2L2, ITM2B, APOE, RAB11FIP3, DCTN6, FBXO2, C15orf61, KLHL8, MOAP1, MYRFL,
RPS3, SLC35E2B, EIF2A, RASSF2, CFAP47, KHDC1, TPPP3, FTH1, ACOT7, ULBP1, PPFIA4, MAOA, SLC25A43, NUDT4, WFDC9, KRT72, COX17, ARK2C, PDE4C, CYCS, MEAF6, IFT122, SIRT7, OSBPL7, PAX6,
SNRPE, MTOR, TMEM220, TTC9B, GNG5, CA10, STXBP5, ARSB, MMAA, CDH17, ZFYVE28, H4C11, PHYHIPL, SLC4A10, TRAPPC9, SAMM50, PTDSS1, PRB4, S1PR1, CORO7-PAM16, POMT2, P2RX2, ABHD12, SMDT1, CNTN6,
RMP64, NOTO, EPM2A, PEBP1, PPP1R17, RNF113A, H1-3, ZBTB39, RPS6KL1, RTN4, UFL1, POPDC3, HNRNPC, MAD2L2, VIPR1, SPTBN5, RNF168, CYB5D1, B4GALT5, FLRT2, JMY, TALDO1, ARHGAP22, CALCRL, SLC38A11,
PNMA3, PHACTR1, GRID2IP, GPR37L1, DDX10, ARF4, HAGHL, CCNY, PTPN23, LDLRAD3, PHC2, MED13L, CCAR1, NCR3LG1, TLR4, DIPK2A, VTN, MRTFB, MYO15A, PCDHAC2, NTAQ1, SCG2, OMA1, CEP295, EFS,
OPRL1, TENT4A, NCOA3, PPT1, SOX14, RPL10A, SPOCK1, TRAPPC2L, RPL19, ZNF846, HPGDS, KCTD14, NOS1, RNF25, LSM1, PHLDA3, ZSCAN4, COX6B1, WSB1, TEP1, TSPAN13, IL16, RBFOX3, C14orf132, TUBA1A,
CYP26B1, RPS6KA6, PSRC1, IRAK1BP1, IMMP1L, RPS29, ANKS6, PPP4R1, QDPR, NOVA1, RPL37, ZSCAN1, B4DF76_HUMAN, GSTA4, TCEAL7, RPLP1, KLF4, GHRHR, SLC46A3, TP53BP1, GGPS1, GNG13, RPL32, NRBF2, BROX,
ADCYAP1R1, PMF1, DDX25, FGF1, DEPDC5, ALDOC, NPC1, HNMT, SLC50A1, GIPC1, H4C16, ADCY3, RAB27A, HAPLN2, SNX3, SSH3, CORO7, PSMC5, NDUFS1, BTN2A2, ADRA1A, DPM1, SSBP3, KRTAP22-1, RPL37A,
BLVRB, PYDC1, TTBK2, CLIP3, MRPL13, ZIC4, AZIN2, CDH18, CCT8, MTCL1, SLC25A23, CLEC16A, AMPH, RACK1, DBNL, BARHL1, RAB10, TDRD5, SAMD9, CRB2, CACNG3, PPP1CB, NSMAF, HNRNPA1L2, MTUS2,
WIPF2, MDH1, ZNG1B, TRADD, SLC25A28, GLI3, GNRHR, IFITM10, PPP2R3C, CLDN9, CPLX4, KY, PDCD5, PENK, CLCN4, RBP7, RPS26, PAPLN, SNRNP200, TCEAL4, RALY, CHRNA6, CCDC92, RAB9B, RBM48,
KLHL2, CAMK4, KCNJ10, CNR1, CLEC18B, HYAL4, SF1, PHF3, LHB, ACES_HUMAN, ATP6V0E2, TRAF1, AKAP8, YWHAH-AS1, RUVBL1, ING4, BRPF1, AK9, CACNG2, COQ5, SNAP91, H4C4, ZNF584, OR12D2, H4C12,
NDUFV3, ZNF28, HMGB1, SLC12A4, RGS9BP, AVPI1, ADAM11, ATP6V1A, BICD1, ADAM22, RPL36A, OTOR, VPS25, TTC8, LPL, LMBRD1, PLK5, ZNF688, CA8, PLXDC1, NDUFA13, NDUFB9, PTN, C2CD5, BEX3,
PCBP3, NCOR2, CHRNB3, IGF2, EIF3K, EXOSC3, ESYT3, ZNF567, KCNJ6, KCND1, SIRPD, LRIT3, ABL1, EML2, H4C14, TMEM132B, LETM1, GAS7, RAB8A, NSUN7, DMTF1, COPG1, SLC16A3, ATF3, GRB10,
METTL6, RPS20, CDKL1, S100PBP, NUDC, DROSHA, ZIC1, AFF2, RASGEF1A, ZNF638, GARNL3, H4C8, DOLPP1, PRKAR2A, NREP, ZNF354B, PNMA2, ATP2A2, MGAT3, IFI6, GPR83, SEZ6L2, VBP1, PPM1K, SLC18A2,
FRMD3, KCNJ5, EVL, FAIM2, MPP1, FIBP, AKAP8L, SNRPN, PAX5, CPLX1, CRYL1, AMER2, ARF3, G6PC2, FYB1, GJA1, RASD1, KCNK9, GFRA1, MRO, ABR, ZNF273, RFLNA, SYT14, NUPR1,
MGST3, NFU1, ZBTB33, CBLN1, GRM4, HDGF, NAP1L5, MAP3K4, TRAF2, APOD, PLEKHB2, H4C6, H4C9, CNIH4, CHCHD2, ATP5MG, KIF15, INSIG2, RHOC, CANX, CARNS1, JAML, TIMP4, CNTN5, VAMP2,
NPM2, RPL39, ERO1B, ROM1, ZNF12, NRBP2, SSR3, ANK2, HS6ST1, AMER3, FGGY, ZNF574, RPL27, SUMO2, LANCL3, MSTO1, CHGB, SPRY2, PRDX2, NSF, ATXN1, DPY19L3, ADCY8, H4C13, STK35,
ABI1, ATP1A1, TMEM9, DDIT4L, CPLANE1, KRTAP5-2, IFNA13, MSRA, CATSPER3, RDH12, CKMT1B, DKK1, FADS6, BABAM1, FAM171B, TARDBP, SLC4A1, OTUD6B, ZNF860, FLVCR2, GTF3C6, PGRMC1, OR10J1, SNRPB2, RSBN1L,
TRAK2, ZNF34, CFAP221, SURF4, GABRA6, CACNA1A, POU1F1, TMEM14A, GPR50, GNG3, SSX2IP, SPIN1, HSP90AA1, SCARB2, PTPRZ1, CRB1, ATL2, IFT46, CHCHD10, TUBA4A, RAD21, CCDC62, CKMT1A, NAP1L1, ST8SIA3,
ABHD17A, RNPC3, FGFR2, INPP5J, UNC13C, FNBP1L, GSS, DGKZ, SH3BP2, ZP2, ARL5A, NAT10, PTPN12, MAPK15, ZNF684, LAMC2, MORC2, EXD3, TMEM120B, QPCTL, CALB2, RAB11B, GSTK1, NUDT18, PEX14,
HILPDA, NQO2, C1QTNF3, EEF1D, ZNF439, CNTN1, COX10, COPS2, GH1, CNBP, GRPEL2, ERBIN, C1QC, TASOR, NEUROD1, HTR2A, MAPK13, H4C15, ACADVL, TAF13, SMYD4, TMEM229B, NAPG, RPS6, CAPRIN2,
UST, MRPL33, CCDC120, ZNF417, RSL1D1, SDHA, POLR3H, E9PPC7_HUMAN, NDUFB8, PGK1, MAP4, CHMP2B, NDUFB1, POLG2, RPL29, SNCAIP, ITGB4, RTRAF, SLC1A3, APBB1, CCT7, LMBR1L, KRT222, NTNG1, STRAP,
TEF, TMSB4X, RAB3A, TRHR, ZNF708, YPEL4, HVCN1, TTLL7, CPLX2, KCNMA1, FGA, SLC47A1, CLP1, SYPL2, RHBG, ATP6V1E1, MAPKAP1, NINL, KCNK10, NUTF2, BEND6, GALNT13, PCSK9, OTX2, ZNF454,
TLE5, ZFYVE21, COX18, HAUS3, TTYH3, CCNG2, SYT2, ZNF195, UQCC2, BBOF1, NFKBIA, GPATCH11, RPS7, ADGRB3, DNAJC5, QPCT, SYNE1, UQCC1, SFI1, PIP4P1, LPIN1, KCNJ3, EDNRA, NFKBIZ, RBM4B,
DOC2A, CANT1, DRC11, SNX18, SCG3, SNRPD1, RPL24, ATP5F1E, CALB1, AFAP1L2, SLC35G2, BMPR2, GAMT, VDAC1, ILK, RPL23, NTN1, RPL30, PLEKHG4, SYNGR1, UBE4B, PCSK6, GAL, GPR179, ASB16,
PIGK, RPS3A, RPL31, AUP1, SCG5, PPP6C, UROS, NMU, KIF1B, ZNF565, ZNF765, IGSF1, MET, RYR2, SLC35F1, HPCAL4, DYNLL1, PTPRR, CDR2, TOE1, SON, C9orf72, CFAP20, IL15, EVPL,
ZFR, SEC11C, RLF, BBOX1, CRHR1, SCFD1, PPP1R7, SEZ6, H4C2, ZNF365, LACTB, ANKRD28, CSE1L, GHSR, POMC, GCNT2, ST8SIA5, B4GALNT4, C2CD4D, TRIM52, BCL2L2, CGA, RHBDL3, ARF1, RCN1,
EIF1B, NRG1, SCD, SETD2, CACNA2D1, DPH5, PDZD11, CHGA, CKB, NDRG2, IFNA1, SLC35E2A, ASIC4, SYT4, SNUPN, KTN1, RFX3, MTCL2, UBE2Q1, GBGT1, NEURL2, GRIN1, TXN, CCT3, PIWIL4,
H4C1, PDCL, GLRA2, GZF1, SUN1, COA4, VN1R1, PHOSPHO1, APP, GADL1, PIGP, PSMD4, NDRG4, FAM174A, OXCT1, H4C3, EFCAB3, H0YGG7_HUMAN, SPP1, CCDC136, CLN3, ERCC1, GABRA2, RIPOR1, SCRN1,
OGN, RPL26L1, DIS3L2, BMP10, KAT7, SYNJ1, GDF6, NIPBL, GRIA1, PRDX5, SYT15, FBXO15, ATIC, PHKG2, ZFP2, DUSP11, PNMA1, MLH1, HIF3A, PRODH, H2AZ1, ATAD2, ZNF442, CTSC, GEMIN5,
CTNNA1, NGFR, ATP6V1D, ADGRF3, PI16, CHN2, BCL2L2-PABPN1, ATP8B2, RUNDC3A, MAN2C1, GATC, ATP1B3, KNDC1, GABBR2, RAN, GRID2, H4C5, TMEM222, SMPX, CHD1, GJB3, CEBPD, CNNM4, TPI1, USP31,
AMT, NAF1, ZNF593, PTCHD1, PSMC1, DYNC1LI1, ASAH1, SNX2, PLAGL1, ZNF512, SCGN, SSBP2, MALSU1, TMEM44, COPS4, DLG2, UBE2F, TMEM179, ZNF497, ITM2C, MYH2, FOLR2, RNF180, SPEG, ACOT4,
HLA-DRB1, VCP, THRB, PDCD6, POLR1D, CABP1, ZCCHC12, SGMS1, TOM1, FN1, AAK1, SLC6A12, NACA2, NDUFS3, RGN, FKBP7, MAP2K5, NTF3, GRIN2A, GABARAPL2, TVP23B, SPEN, UQCRQ, LHX1, TMCC2,
SLC6A15, ABHD5, CYTH1, RBM25, FDFT1, RPS15A, ANKH, ODF2L, NDUFV1, KRT83, LCMT1, GM2A, TXNL4A, SLC25A21, RAB8B, SLC26A10P, PITHD1, TMOD2, ASPHD2, ETFB, UTS2B, TXNDC9, MOV10L1, LRP6, GABRA1,
ODAD2, CSDE1, TMEM182, LDAF1, PTGES3, THAP10, VMA22, CCSER2, ATAD1, PTH1R, VARS2, SARAF, MCEMP1, SLC35B1, RPS24, PCDHA12, TARS3, GNB5, GFRA3, HMGCLL1, CMPK1, SLC18B1, SLC16A4, DAPK1, GET3,
GCAT, CACNG8, PVALB, LCN1, ADAMTS18, CYBC1, RPL28, MDGA1, FGFR4, FADS1, NUP54, EIF4E3, ZNF577, PSMA6, TARS1, NAGK, POLR2G, HYOU1, LMTK1, R3HCC1L, HNRNPH1, RPLP2, CAP1, POLR2L, TSEN54,
NCOA6, ZNF521, PNPLA6, ABHD6, RAP1GAP2, MRPS21, RPS23, ANO10, PRKCQ, TOR1A, VASP, HMG20B, NACA, E9PME4_HUMAN, C1orf174, ZC4H2, ZNF471, ANKRD34A, MSH6, RPL7A, FGF5, SPRY3, CLCA4, CFLAR, EIF1AX,
DLG4, KCTD18

Term: brain stem
The part of the brain composed of the mesencephalon, pons, and medulla oblongata and connecting the spinal cord with the forebrain and cerebrum.
Identifier: BTO:0000146
Parent terms: part of brain
Child terms with annotated genes: midbrain (71); hindbrain (855); pons (1)
